Gene list: MP:0002356 abnormal spleen red pulp morphology
Species: Mus musculus
Database: Enrichr library MGI Mammalian Phenotype 2017
Set type: genes associated with a phenotype

Genes (33):
- Ncoa3 (nuclear receptor coactivator 3)
- Tcirg1 (T cell, immune regulator 1, ATPase, H+ transporting, lysosomal V0 protein A3)
- Ccr7 (C-C motif chemokine receptor 7)
- Trib1 (tribbles pseudokinase 1)
- Ltb (lymphotoxin B)
- Cacna1a (calcium channel, voltage-dependent, P/Q type, alpha 1A subunit)
- Rassf5 (Ras association (RalGDS/AF-6) domain family member 5)
- Abcc4 (ATP-binding cassette, sub-family C member 4)
- Nlrp3 (NLR family, pyrin domain containing 3)
- Abcc10 (ATP-binding cassette, sub-family C member 10)
- Rassf2 (Ras association (RalGDS/AF-6) domain family member 2)
- Rbl1 (RB transcriptional corepressor like 1)
- Jak2 (Janus kinase 2)
- Csf1 (colony stimulating factor 1 (macrophage))
- Pfdn1 (prefoldin 1)
- Gata1 (GATA binding protein 1)
- Bcl2 (B cell leukemia/lymphoma 2)
- Fzd9 (frizzled class receptor 9)
- Bmi1 (Bmi1 proto-oncogene, polycomb ring finger)
- Itgb2 (integrin beta 2)
- Cdk6 (cyclin dependent kinase 6)
- Ccne1 (cyclin E1)
- Gdnf (glial cell line derived neurotrophic factor)
- Ets1 (Ets proto-oncogene 1, transcription factor)
- Steap3 (STEAP family member 3)
- Alox15 (arachidonate 15-lipoxygenase)
- Cdkn2a (cyclin dependent kinase inhibitor 2A)
- Apcs (amyloid P component, serum)
- Ahr (aryl-hydrocarbon receptor)
- Ifng (interferon gamma)
- Nkx2-3 (NK2 homeobox 3)
- Mitf (melanogenesis associated transcription factor)
- Man2b1 (mannosidase 2, alpha B1)
